Phenotype: decreased FO-wave amplitude
Species: Mus musculus
Database: Mouse Genome Informatics, Mammalian Phenotype annotations of single-gene genotypes
Description: decrease in the size (height or maximum displacement) of the FO-wave as measured in the electroretinogram
Identifier: MP:0020977
Synonyms: decreased fast oscillation wave amplitude; reduced FO-wave ampltude
Parent terms: is a abnormal FO-wave amplitude

Genes whose perturbation gives this phenotype (1):
- Slc4a5 (solute carrier family 4, sodium bicarbonate cotransporter, member 5): Slc4a5<tvrm77>/Slc4a5<tvrm77> PMID:35216333
